Transcription factor: TFDP3 (transcription factor Dp family member 3)
Species: Homo sapiens
Database: ChEA3 tissue library, innate immunity
Content: genes co-expressed with the factor in samples of this tissue

Co-expressed genes (300):
HLA-V, RP11-578F21.4, METTL21A, CDC27P3, CMB9-22P13.1, KRT18P9, ANXA8L1, PDE10A, NAP1L6P, RIC8B, SLC35G5, AC073065.3, TMEM144, SAG, CHST12, KCNJ6, AC008914.1, FAM107A, PPIAL4G, HOXB13, MRPS6P4, PGM5P2, MROH7, RP11-484L7.1, MECOM,
KDELR1, ZNF280B, SRRM4, SCN2B, RPS6KA5, OR9Q1, AC074141.3, RP11-814E24.1, VWDE, SLC4A5, TTC19, NAV3, KRT26, RP1-43O17.2, SCRG1, MC2R, SPP2, GUCY2GP, KCNH5, NEK5, DCD, RP11-229P13.2, CPEB1, DEPDC4, MAB21L3,
MUCL3, AC156455.2, HNRNPA1P54, PLA2R1, GEMIN6, MUC2, OR7E46P, CRPPA, TCF21, OTOL1, MYLK3, RP11-93O17.2, MRPS23, SRGAP1, PIPSL, KSR2, CA5A, GOLGA6L6, CTC-559E9.12, VN2R3P, CTD-3020H12.3, MTCO3P4, ABCB10P4, TMTC3, CEP41,
RP5-994D16.11, NRN1, COL8A1, SPINK9, ARL2BPP7, PCDHB1, MCF2L2, RP11-19P22.2, ZNF26, CDIN1, BTBD9, FAM90A11, FLRT2, CDC27P1, REXO1L1P, SIX3, AC008132.13, SMAD2, UBTFL11, NMD3, RP11-529J17.3, ZNF442, MARVELD3, H4C15, TMPRSS4,
CYP3A5, CLDN4, GJD2, AC018696.1, GOLGA6L22, CIBAR1P2, ZBTB8B, RP11-375N15.1, NPFFR1, ZNF527, SERF1AP1, RP11-24B13.2, MS4A2, PLAG1, EXPH5, MYO15A, GCNT3, NHERF2, DPP6, RP11-350O14.18, VGLL1, DEFB105A, NAALADL2, KLK2, CNKSR3,
RP11-451G4.2, ZNF829, KB-1592A4.16, IRAK1BP1, PCDHA5, CDH19, GOLGA6L2, IGSF9, PGBD4, BPHL, ETFBKMT, CTD-2014N11.3, LETM1, WDR31, CTD-2062F14.2, CHST6, AC006509.7, ZNF546, NEUROD1, TTLL5, GABBR2, SYT14, RP11-324H7.1, CFAP92, ARID5B,
GSTO2, SCYL3, ZBTB8A, AC004386.4, OLA1P2, RP11-492I2.1, SPATA17, ARHGEF26, RP11-111M22.2, ZNF397, RP11-255M6.1, RP11-747H7.1, RP11-38O23.4, EEF1A1P31, ZC3H8, CNDP1, CLDN11, POU2AF1, MGAT4C, DOCK11P1, WFDC1, ZIK1P1, TNR, ZNF835, PRKAR2A,
ZBTB25, ZNF462, FBXL18, GS1-388B5.4, FUT2, DRC11L, AC078974.2, C2CD3, RP11-588D3.1, CFAP74, ZNHIT1, FAM221A, ZNF66, RP11-344L13.1, ASB3, AGO2, ATAD3C, RP11-548K12.1, SLC35A3, ADAMTSL3, AGBL4, KRT15, POTEM, TMEM220, RP11-95P2.4,
NTSR2, RIMS2, MINAR2, SLC13A5, GRM2, DNAI4, EYA1, RAD54L2, OR7C1, HEPACAM, ZNF891, OSBPL6, ANKS1B, GTF3AP5, OR4G1P, Z97634.3, SULT1B1, ZNF585B, SENP5, LRCH3, ALG14, LIPH, BMPR1B, DRC11, GAGE2A,
KRT13, RP5-928E24.4, TBX5, RP11-362B23.1, TYRO3, OR51L1, TOGARAM2, NANOGNBP3, RPL23AP86, SHROOM4, U2AF1L4, PRSS27, TBC1D8B, SLC24A2, SELENOV, PRAMEF9, RNF152, ERBB3, TEX36, MMS22L, OR7E116P, UBXN6, RP11-358L22.2, RILPL1, RP11-567O18.1,
GALNT9, FAM47DP, CACNA1A, AC026150.6, MGA, COL28A1, RP11-170L3.6, FRK, FOLH1, NOS1, ANK3, RP11-439M15.1, ZBTB8OSP1, PPP1R26P2, FGF8, H2BC1, BP-2171C21.2, RP11-449I17.9, OR8B7P, SEPTIN14P24, SHISA2, RP3-431P23.2, KLK3, RPS2P25, WDR93,
HMGB1P47, MRM3P1, POTEC, OR7E25P, OR4A10P, AC006960.5, MAGEA1, GPLD1, HMGN1P6, DDX51, PRRT2, MRPS35P3, EFCAB11, SKINT1L, IGKV3-34, KAT7, RP11-366I13.3, RBM22P2, RP11-953B20.2, NDUFB4P7, TRIM72, NXPE1, OR1M4P, RBMX2P5, RHD
